Gene list: Exc L5 Fezf2 Csn1S1 (id:210)
Species: Homo sapiens
Database: Enrichr library HuBMAP ASCT plus B augmented w RNAseq Coexpression
Set type: marker genes of a cell type
Resource: https://hubmapconsortium.github.io/ccf-asct-reporter/

Genes (101):
- IGSF21 (immunoglobin superfamily member 21)
- LRFN5 (leucine rich repeat and fibronectin type III domain containing 5)
- LOC105373592 (uncharacterized LOC105373592)
- PLPPR4 (phospholipid phosphatase related 4)
- TCEAL2 (transcription elongation factor A like 2)
- KCNIP1 (potassium voltage-gated channel interacting protein 1)
- CTNND2 (catenin delta 2)
- DCLK1 (doublecortin like kinase 1)
- OPN4 (opsin 4)
- CDH22 (cadherin 22)
- ADCYAP1R1 (ADCYAP receptor type I)
- ADCY5 (adenylate cyclase 5)
- CLVS2 (clavesin 2)
- CADM3 (cell adhesion molecule 3)
- ADGRL3 (adhesion G protein-coupled receptor L3)
- SGIP1 (SH3GL interacting endocytic adaptor 1)
- GAP43 (growth associated protein 43)
- MMD2 (monocyte to macrophage differentiation associated 2)
- ATP1A2 (ATPase Na+/K+ transporting subunit alpha 2)
- CAMK2A (calcium/calmodulin dependent protein kinase II alpha)
- CNTN2 (contactin 2)
- SNAP25 (synaptosome associated protein 25)
- FAIM2 (Fas apoptotic inhibitory molecule 2)
- NDRG4 (NDRG family member 4)
- RGS8 (regulator of G protein signaling 8)
- LRRTM3 (leucine rich repeat transmembrane neuronal 3)
- ATP2B3 (ATPase plasma membrane Ca2+ transporting 3)
- SNAP91 (synaptosome associated protein 91)
- KCNA4 (potassium voltage-gated channel subfamily A member 4)
- LRRTM1 (leucine rich repeat transmembrane neuronal 1)
- SHISA6 (shisa family member 6)
- ADCY8 (adenylate cyclase 8)
- ADGRA1 (adhesion G protein-coupled receptor A1)
- DUSP26 (dual specificity phosphatase 26)
- DTNA (dystrobrevin alpha)
- STMN2 (stathmin 2)
- CDH20 (cadherin 20)
- PTPN5 (protein tyrosine phosphatase non-receptor type 5)
- TCEAL5 (transcription elongation factor A like 5)
- SYNPR (synaptoporin)
- GAL3ST3 (galactose-3-O-sulfotransferase 3)
- HHATL (hedgehog acyltransferase like)
- PTN (pleiotrophin)
- CNTFR (ciliary neurotrophic factor receptor)
- GRIN2A (glutamate ionotropic receptor NMDA type subunit 2A)
- NTM (neurotrimin)
- ANK2 (ankyrin 2)
- NACAD (NAC alpha domain containing)
- ZNF536 (zinc finger protein 536)
- GABRB1 (gamma-aminobutyric acid type A receptor subunit beta1)
- TRIL (TLR4 interactor with leucine rich repeats)
- PPFIA2 (PPFI scaffold protein A2)
- MAP6 (microtubule associated protein 6)
- HMGCLL1 (3-hydroxy-3-methylglutaryl-CoA lyase like 1)
- ASTN1 (astrotactin 1)
- FRMPD4 (FERM and PDZ domain containing 4)
- SEMA6D (semaphorin 6D)
- CADPS (calcium dependent secretion activator)
- CLIP3 (CAP-Gly domain containing linker protein 3)
- CHST1 (carbohydrate sulfotransferase 1)
- RASL12 (RAS like family 12)
- RCAN2 (regulator of calcineurin 2)
- PTPRD (protein tyrosine phosphatase receptor type D)
- CTNNA3 (catenin alpha 3)
- GRIA2 (glutamate ionotropic receptor AMPA type subunit 2)
- SLC6A1 (solute carrier family 6 member 1)
- FGF1 (fibroblast growth factor 1)
- LRRC3B (leucine rich repeat containing 3B)
- DOK5 (docking protein 5)
- ASIC2 (acid sensing ion channel subunit 2)
- BRINP1 (BMP/retinoic acid inducible neural specific 1)
- MAGEL2 (MAGE family member L2)
- SPHKAP (SPHK1 interactor, AKAP domain containing)
- TMEM35A (transmembrane protein 35A)
- KCTD8 (potassium channel tetramerization domain containing 8)
- ATP2B2 (ATPase plasma membrane Ca2+ transporting 2)
- OPCML (opioid binding protein/cell adhesion molecule like)
- GRIA3 (glutamate ionotropic receptor AMPA type subunit 3)
- VAT1L (vesicle amine transport 1 like)
- PLP1 (proteolipid protein 1)
- ADGRB3 (adhesion G protein-coupled receptor B3)
- NRXN1 (neurexin 1)
- RGS7BP (regulator of G protein signaling 7 binding protein)
- RBFOX1 (RNA binding fox-1 homolog 1)
- RUNX1T1 (RUNX1 partner transcriptional co-repressor 1)
- KCNQ3 (potassium voltage-gated channel subfamily Q member 3)
- ST8SIA3 (ST8 alpha-N-acetyl-neuraminide alpha-2,8-sialyltransferase 3)
- ACTN2 (actinin alpha 2)
- PHYHIP (phytanoyl-CoA 2-hydroxylase interacting protein)
- UBE2QL1 (ubiquitin conjugating enzyme E2 QL1)
- MEGF10 (multiple EGF like domains 10)
- FAM13C (family with sequence similarity 13 member C)
- C11orf87 (chromosome 11 open reading frame 87)
- CORO2B (coronin 2B)
- THY1 (Thy-1 cell surface antigen)
- TCEAL6 (transcription elongation factor A like 6)
- TCEAL7 (transcription elongation factor A like 7)
- LRRC4C (leucine rich repeat containing 4C)
- ZNF423 (zinc finger protein 423)
- SYNDIG1 (synapse differentiation inducing 1)
- NFASC (neurofascin)
